Organism: Homo sapiens
Source: DGIdb

Targets (14):
- ALOX15 (arachidonate 15-lipoxygenase): DTC
- ALOX15B (arachidonate 15-lipoxygenase type B): DTC
- ATAD5 (ATPase family AAA domain containing 5): DTC
- EHMT2 (euchromatic histone lysine methyltransferase 2): DTC
- HSD17B10 (hydroxysteroid 17-beta dehydrogenase 10): DTC
- KDM4A (lysine demethylase 4A): DTC
- KDM4E (lysine demethylase 4E): DTC
- MAPT (microtubule associated protein tau): DTC
- MTOR (mechanistic target of rapamycin kinase): DTC
- SMN1 (survival of motor neuron 1, telomeric): DTC
- SMN2 (survival of motor neuron 2, centromeric): DTC
- SNCA (synuclein alpha): DTC
- TARDBP (TAR DNA binding protein): DTC
- TTR (transthyretin): DTC

Compound: CAFFEIC ACID PHENETHYL ESTER
